Disease: Olfaction Disorders
Species: Rattus norvegicus
Database: Rat Genome Database disease ontology annotations
Description: Loss of or impaired ability to smell. This may be caused by OLFACTORY NERVE DISEASES; PARANASAL SINUS DISEASES; viral RESPIRATORY TRACT INFECTIONS; CRANIOCEREBRAL TRAUMA; SMOKING; and other conditions.
Identifier: DOID:9004042
Synonyms: Cacosmia; Dysosmia; Olfaction Disorder; Paraosmia; Smell Disorder; Smell Disorders
Parent terms: is a sensory system disease
Child terms with annotated genes: hypogonadotropic hypogonadism 11 with or without anosmia (3); hypogonadotropic hypogonadism 13 with or without anosmia (1); hypogonadotropic hypogonadism 8 with or without anosmia (1); hypogonadotropic hypogonadism 15 with or without anosmia (1); hypogonadotropic hypogonadism 18 with or without anosmia (1); hypogonadotropic hypogonadism 17 with or without anosmia (1); hypogonadotropic hypogonadism 16 with or without anosmia (1); hypogonadotropic hypogonadism 22 with or without anosmia (1); hypogonadotropic hypogonadism 20 with or without anosmia (1); hypogonadotropic hypogonadism 9 with or without anosmia (1); hypogonadotropic hypogonadism 14 with or without anosmia (1); hypogonadotropic hypogonadism 10 with or without anosmia (1); hypogonadotropic hypogonadism 19 with or without anosmia (1); hypogonadotropic hypogonadism 21 with or without anosmia (1); Anosmia (11)
Evidence codes: IEP expression pattern; ISO sequence orthology

Genes annotated directly (4):
- Gria1 (glutamate ionotropic receptor AMPA type subunit 1): ISO from CTD PMID:34624383
- Lpar1 (lysophosphatidic acid receptor 1): ISO from CTD PMID:11087877
- Serpinf1 (serpin family F member 1): IEP PMID:23825416
- Gria2 (glutamate ionotropic receptor AMPA type subunit 2): ISO from CTD PMID:34624383

Further genes annotated to more specific terms (26):
- Fgfr1 (Fibroblast growth factor receptor 1)
- Mid1 (midline 1)
- Arhgap35 (Rho GTPase activating protein 35)
- Slc6a6 (solute carrier family 6 member 6)
- Pdgfb (platelet derived growth factor subunit B)
- Cep290 (centrosomal protein 290)
- Fezf1 (Fez family zinc finger 1)
- Nsmf (NMDA receptor synaptonuclear signaling and neuronal migration factor)
- Smchd1 (structural maintenance of chromosomes flexible hinge domain containing 1)
- Tac3 (tachykinin precursor 3)
- Myh7 (myosin heavy chain 7)
- Wdr11 (WD repeat domain 11)
- Kiss1 (KiSS-1 metastasis-suppressor)
- Hs6st1 (heparan sulfate 6-O-sulfotransferase 1)
- Kiss1r (KISS1 receptor)
- Ctcf (CCCTC-binding factor)
- Dusp6 (dual specificity phosphatase 6)
- Flrt3 (fibronectin leucine rich transmembrane protein 3)
- Il17rd (interleukin 17 receptor D)
- Sema3a (semaphorin 3A)
- Ankrd11 (ankyrin repeat domain 11)
- Lgr4 (leucine-rich repeat-containing G protein-coupled receptor 4)
- Tacr3 (tachykinin receptor 3)
- Spry4 (sprouty RTK signaling antagonist 4)
- Fgf17 (fibroblast growth factor 17)
- Ndnf (neuron-derived neurotrophic factor)
